chr6 860751 870380
Sus scrofa, miEAA, miRBase Cluster precursor

microRNAs (2):
- ssc-mir-10386
- ssc-mir-9816
